# MultipleMyeloma_Gutierrez10_29genes

Organism: Homo sapiens
Source: GeneSigDB
Tissue: Multiple Myeloma
Study organism: Human
Platform: Affy HuGene 1_0 st v1
Source paper: PMID 20054351, Table41

Table 4 Potential microRNA (miRNA)?mRNA interactions deregulated in the multiple myeloma (MM) with monosomy 13 as a unique abnormality

Genes (24):
CDKN1A PIM1 RASSF5 SGK1 FBXO33 UBE2B ADAM9 CCND2 KLF11 CFL2 PLAGL2 MLLT3 BTBD3 GADD45A ARID3B KRAS IGF1 FURIN MAPK6 PELI1 DUSP10 YES1 STIM1 LRIG3
